# PROMETHAZINE HYDROCHLORIDE

Organism: Homo sapiens
Source: DGIdb

Targets (21):
- AR (androgen receptor): DTC
- ATXN2 (ataxin 2): DTC
- BAZ2B (bromodomain adjacent to zinc finger domain 2B): DTC
- CBX1 (chromobox 1): DTC
- CHRM1 (cholinergic receptor muscarinic 1): TEND, TdgClinicalTrial
- CHRM2 (cholinergic receptor muscarinic 2): TEND, TdgClinicalTrial
- CHRM3 (cholinergic receptor muscarinic 3): TEND, TdgClinicalTrial
- CHRM4 (cholinergic receptor muscarinic 4): TEND, TdgClinicalTrial
- CHRM5 (cholinergic receptor muscarinic 5): TEND, TdgClinicalTrial
- CYP1A1 (cytochrome P450 family 1 subfamily A member 1): NCI
- CYP1A2 (cytochrome P450 family 1 subfamily A member 2): NCI
- CYP2D6 (cytochrome P450 family 2 subfamily D member 6 (gene/pseudogene)): PharmGKB
- DRD1 (dopamine receptor D1): DTC
- EHMT2 (euchromatic histone lysine methyltransferase 2): DTC
- GFER (growth factor, augmenter of liver regeneration): DTC
- HRH1 (histamine receptor H1): inhibitor; ChEMBL, GuideToPharmacology, TEND, TTD, TdgClinicalTrial
- HTT (huntingtin): DTC
- MPHOSPH8 (M-phase phosphoprotein 8): DTC
- NFKB1 (nuclear factor kappa B subunit 1): DTC
- PPARD (peroxisome proliferator activated receptor delta): DTC
- PRL (prolactin): NCI
